GO term: alpha-N-acetylglucosaminidase activity
Species: Drosophila melanogaster
Database: Gene Ontology annotations
Description: Catalysis of the hydrolysis of terminal non-reducing N-acetyl-D-glucosamine residues in N-acetyl-alpha-D-glucosaminides.
Identifier: GO:0004561
Parent terms: is a hexosaminidase activity
Aspect: molecular function
Evidence codes: IBA biological aspect of ancestor; IEA electronic annotation; ISS sequence or structural similarity

Genes annotated directly (1):
- Naglu (N-acetyl-alpha-glucosaminidase): enables, IEA; ISS; IBA
